# hsa03010 Ribosome

Organism: Homo sapiens
Source: miEAA, miRWalk Pathways mature

microRNAs (155):
hsa-let-7a-5p, hsa-let-7b-5p, hsa-let-7c-5p, hsa-let-7d-5p, hsa-let-7e-5p, hsa-let-7g-5p, hsa-miR-100-5p, hsa-miR-106b-3p, hsa-miR-106b-5p, hsa-miR-107, hsa-miR-10a-5p, hsa-miR-10b-5p, hsa-miR-1180-3p, hsa-miR-1226-3p, hsa-miR-1227-3p, hsa-miR-1229-3p, hsa-miR-1237-3p, hsa-miR-124-3p, hsa-miR-1247-5p, hsa-miR-1250-5p, hsa-miR-125a-5p, hsa-miR-125b-5p, hsa-miR-1260b, hsa-miR-128-3p, hsa-miR-1296-5p,
hsa-miR-1301-3p, hsa-miR-1303, hsa-miR-1307-3p, hsa-miR-130b-5p, hsa-miR-132-3p, hsa-miR-139-5p, hsa-miR-140-3p, hsa-miR-148a-3p, hsa-miR-149-5p, hsa-miR-155-5p, hsa-miR-15b-5p, hsa-miR-16-5p, hsa-miR-17-3p, hsa-miR-17-5p, hsa-miR-181a-5p, hsa-miR-181b-5p, hsa-miR-182-3p, hsa-miR-182-5p, hsa-miR-183-5p, hsa-miR-185-5p, hsa-miR-186-5p, hsa-miR-18a-3p, hsa-miR-18a-5p, hsa-miR-191-5p, hsa-miR-1914-5p,
hsa-miR-1915-5p, hsa-miR-192-5p, hsa-miR-193a-5p, hsa-miR-193b-3p, hsa-miR-193b-5p, hsa-miR-195-5p, hsa-miR-196a-3p, hsa-miR-196a-5p, hsa-miR-196b-3p, hsa-miR-197-3p, hsa-miR-204-5p, hsa-miR-20a-3p, hsa-miR-20a-5p, hsa-miR-21-5p, hsa-miR-215-5p, hsa-miR-218-5p, hsa-miR-22-3p, hsa-miR-22-5p, hsa-miR-221-3p, hsa-miR-221-5p, hsa-miR-222-3p, hsa-miR-23a-3p, hsa-miR-23b-3p, hsa-miR-24-3p, hsa-miR-25-3p,
hsa-miR-25-5p, hsa-miR-26a-5p, hsa-miR-26b-5p, hsa-miR-27a-3p, hsa-miR-27b-3p, hsa-miR-296-3p, hsa-miR-29a-3p, hsa-miR-29b-3p, hsa-miR-301a-3p, hsa-miR-30a-3p, hsa-miR-30a-5p, hsa-miR-30b-5p, hsa-miR-30c-5p, hsa-miR-30d-5p, hsa-miR-30e-3p, hsa-miR-30e-5p, hsa-miR-31-5p, hsa-miR-3176, hsa-miR-3188, hsa-miR-32-5p, hsa-miR-3200-3p, hsa-miR-320a-3p, hsa-miR-320b, hsa-miR-324-3p, hsa-miR-324-5p,
hsa-miR-328-3p, hsa-miR-330-3p, hsa-miR-330-5p, hsa-miR-331-3p, hsa-miR-339-3p, hsa-miR-33a-5p, hsa-miR-342-3p, hsa-miR-346, hsa-miR-34a-5p, hsa-miR-3605-3p, hsa-miR-361-3p, hsa-miR-361-5p, hsa-miR-3615, hsa-miR-378a-3p, hsa-miR-378c, hsa-miR-3943, hsa-miR-421, hsa-miR-422a, hsa-miR-423-3p, hsa-miR-423-5p, hsa-miR-425-5p, hsa-miR-454-3p, hsa-miR-455-3p, hsa-miR-484, hsa-miR-501-5p,
hsa-miR-502-3p, hsa-miR-503-5p, hsa-miR-504-5p, hsa-miR-505-3p, hsa-miR-505-5p, hsa-miR-576-5p, hsa-miR-615-3p, hsa-miR-636, hsa-miR-652-3p, hsa-miR-671-5p, hsa-miR-7-5p, hsa-miR-744-5p, hsa-miR-760, hsa-miR-766-3p, hsa-miR-769-3p, hsa-miR-769-5p, hsa-miR-877-3p, hsa-miR-877-5p, hsa-miR-92a-1-5p, hsa-miR-92a-3p, hsa-miR-92b-3p, hsa-miR-93-3p, hsa-miR-93-5p, hsa-miR-935, hsa-miR-940,
hsa-miR-941, hsa-miR-96-5p, hsa-miR-99a-5p, hsa-miR-99b-3p, hsa-miR-99b-5p
